GO term: tear secretion
Species: Macaca mulatta
Database: Gene Ontology annotations
Description: The regulated release of the aqueous layer of the tear film from the lacrimal glands. Tears are the liquid product of a process of lacrimation to clean and lubricate the eyes. Tear fluid contains water, mucin, lipids, lysozyme, lactoferrin, lipocalin, lacritin, immunoglobulins, glucose, urea, sodium, and potassium.
Identifier: GO:0070075
Parent terms: is a body fluid secretion; is a secretion by tissue
Aspect: biological process
Evidence codes: IEA electronic annotation

Genes annotated directly (3):
- FGF10 (fibroblast growth factor 10): involved in, IEA
- LACRT (lacritin): involved in, IEA
- PRICKLE1 (prickle planar cell polarity protein 1): involved in, IEA
